GO term: D-xylose 1-dehydrogenase (NADP+) activity
Species: Gallus gallus
Database: Gene Ontology annotations
Description: Catalysis of the reaction: D-xylose + NADP+ = D-xylono-1,5-lactone + H+ + NADPH.
Identifier: GO:0047837
Parent terms: is a oxidoreductase activity, acting on the CH-OH group of donors, NAD or NADP as acceptor
Aspect: molecular function
Evidence codes: IBA biological aspect of ancestor; IEA electronic annotation

Genes annotated directly (1):
- DHDH (dihydrodiol dehydrogenase): enables, IEA; IBA
